GO term: bleb
Species: Xenopus laevis
Database: Gene Ontology annotations
Description: A cell extension caused by localized decoupling of the cytoskeleton from the plasma membrane and characterized by rapid formation, rounded shape, and scarcity of organelles within the protrusion. Blebs are formed during apoptosis and other cellular processes, including cell locomotion, cell division, and as a result of physical or chemical stresses.
Identifier: GO:0032059
Synonyms: plasma membrane bleb
Parent terms: is a plasma membrane bounded cell projection
Aspect: cellular component
Evidence codes: IEA electronic annotation; ISS sequence or structural similarity

Genes annotated directly (3):
- rock1.S (Rho-associated, coiled-coil containing protein kinase 1 S homeolog): located in, IEA
- rock1.L (Rho-associated, coiled-coil containing protein kinase 1 L homeolog): located in, IEA
- anln.L (anillin, actin binding protein L homeolog): located in, ISS; IEA
